eya4
Homo sapiens, Harmonizome dataset GeneRIF Biological Term Annotations

EYA transcriptional coactivator and phosphatase 4. This gene encodes a member of the eyes absent (EYA) family of proteins. The encoded protein may act as a transcriptional activator through its protein phosphatase activity, and it may be important for eye development, and for continued function of the mature organ of Corti. Mutations in this gene are associated with postlingual, progressive, autosomal dominant hearing loss at the deafness, autosomal dominant non-syndromic sensorineural 10 locus. The encoded protein is also a putative oncogene that mediates DNA repair, apoptosis, and innate immunity following DNA damage, cellular damage, and viral attack. Defects in this gene are also associated with dilated cardiomyopathy 1J. Alternative splicing results in multiple transcript variants encoding distinct isoforms. [provided by RefSeq, Jul 2014] (NCBI Entrez Gene Database, 2070)

Set type: biological term
Association: gene-biological term associations from literature-supported statements describing functions of genes
Measurement: association by literature curation

Genes (6):
- TAC1 (tachykinin precursor 1)
- TERT (telomerase reverse transcriptase)
- SEPTIN9 (septin 9)
- SIX1 (SIX homeobox 1)
- DACH1 (dachshund family transcription factor 1)
- EYA4 (EYA transcriptional coactivator and phosphatase 4)
